Clear Cell Endometrial Cancer and Papillary Serous Endometrial Cancer
Homo sapiens, Enrichr library Elsevier Pathway Collection

Set type: genes taking part in a curated pathway
Resource: http://www.transgene.ru/disease-pathways/

Genes (65):
CDK4, EGF, CTNNB1, GSK3B, PDPK1, AKT1, MAP2K3, BAX, PIK3R1, APAF1, STAT3, CDKN2A, BAD, PIK3CA, CREBBP, MAPK9, EP300, CLDN4, KRAS, BRAF, BCL2, CDH1, EGFR, JAK2, FOXO3,
JUN, NCOA3, MAPK3, HBP1, MAPK1, MYC, JAK1, MAP2K2, MDM2, MAP3K5, MAP2K1, BCL2L1, ERBB4, CREB1, TGFA, TP53, CDK6, ERBB2, HBEGF, CASP9, CYCS, NCOA1, STAT5A, CASP3, MAP2K4,
CLDN3, MAPK10, MAPK8, SHC1, SOS1, NRG1, EPCAM, MTOR, LEF1, ERBB3, SRC, FOS, FOXO1, TCF4, GRB2
